# dol-P-Man:Man(5)GlcNAc(2)-PP-Dol alpha-1,3-mannosyltransferase activity

Organism: Saccharomyces cerevisiae S288C
Source: Gene Ontology annotations
Aspect: molecular function
Evidence codes: IBA biological aspect of ancestor; IDA direct assay; IEA electronic annotation; RCA reviewed computational analysis

Catalysis of the reaction: an alpha-D-Man-(1->2)-alpha-D-Man-(1->2)-alpha-D-Man-(1->3)-[alpha-D-Man-(1->6)]-beta-D-Man-(1->4)-beta-D-GlcNAc-(1->4)-alpha-D-GlcNAc-diphospho-di-trans,poly-cis-dolichol + a di-trans,poly-cis-dolichyl beta-D-mannosyl phosphate = an alpha-D-Man-(1->2)-alpha-D-Man-(1->2)-alpha-D-Man-(1->3)-[alpha-D-Man-(1->3)-alpha-D-Man-(1->6)]-beta-D-Man-(1->4)-beta-D-GlcNAc-(1->4)-alpha-D-GlcNAc-diphospho-di-trans,poly-cis-dolichol + a di-trans,poly-cis-dolichyl phosphate + H+.

Genes annotated directly (1):
- ALG3 (dolichyl-P-Man:Man(5)GlcNAc(2)-PP-dolichol alpha-1,3-mannosyltransferase): enables, IDA PMID:11308030; IEA; IBA; RCA (part of dolichol-linked oligosaccharide biosynthetic process; occurs in cytosol; has input dolichyl D-mannosyl phosphate; has input (alpha-D-mannosyl)4-beta-D-mannosyldiacetylchitobiosyldiphosphodolichol; has output dolichyl phosphate)

Identifier: GO:0052925
Parent terms: is a alpha-1,3-mannosyltransferase activity; is a GlcNAc(2)-PP-Dol mannosyltransferase activity
